# C5AR1

Organism: Homo sapiens
Source: Harmonizome dataset Pathway Commons Protein-Protein Interactions
Set type: interacting protein
Association: protein-protein associations from low-throughput or high-throughput protein-protein interaction data
Measurement: association by data aggregation

complement component 5a receptor 1.  (NCBI Entrez Gene Database, 728)

Genes (14):
ARRB1 ARRB2 C5 C5AR2 GNAI2 GNAI3 GRK6 PRKCA PRKCB PRKCD PRKCG RPS19 UBC WAS

Link: http://www.ncbi.nlm.nih.gov/gene/728
